thrombocytopenia-absent radius syndrome
Homo sapiens, DISEASES (Jensen lab), knowledge channel; confidence from 1 to 5

A chromosomal deletion syndrome that is characterized by absence of the radius bone and platelet deficiency and bilateral absence of the radii with the presence of both thumbs and generally transient thrombocytopenia (less than 50 platelets/nL) and that has material basis in compound heterozygosity for a rare null mutation involving the RBM8A gene on chromosome 1q12 on 1 allele and 1 of 2 low-frequency noncoding single-nucleotide polymorphisms in RBM8A on the other.

Identifier: DOID:14699
Synonyms: absent radii and thrombocytopenia; chromosome 1q21.1 deletion syndrome, 200-Kb; radial aplasia-amegakaryocytic thrombocytopenia; radial aplasia-thrombocytopenia syndrome; TAR; TAR syndrome
Parent terms: is a autosomal recessive disease; is a chromosomal deletion syndrome; is a thrombocytopenia; is a Congenital Upper Extremity Deformities

Genes annotated directly (1):
- RBM8A (RNA binding motif protein 8A): confidence 5, MedlinePlus
